MAP4K4
Homo sapiens, Harmonizome dataset MSigDB Cancer Gene Co-expression Modules

mitogen-activated protein kinase kinase kinase kinase 4. The protein encoded by this gene is a member of the serine/threonine protein kinase family. This kinase has been shown to specifically activate MAPK8/JNK. The activation of MAPK8 by this kinase is found to be inhibited by the dominant-negative mutants of MAP3K7/TAK1, MAP2K4/MKK4, and MAP2K7/MKK7, which suggests that this kinase may function through the MAP3K7-MAP2K4-MAP2K7 kinase cascade, and mediate the TNF-alpha signaling pathway. Alternatively spliced transcript variants encoding different isoforms have been identified. [provided by RefSeq, Jul 2008] (NCBI Entrez Gene Database, 9448)

Link: http://www.broadinstitute.org/gsea/msigdb/cards/GCM_MAP4K4
Set type: co-expressed gene
Association: gene-gene associations by co-expression of genes across collections of microarray samples
Measurement: gene expression by microarray or RNA-seq

Genes (171):
ABHD6, ABI2, ACTRT1, ADO, AGPAT4, AHCYL1, ANKFY1, ANKRD17, ANKS1B, APC2, APPBP2, ARHGAP21, ARL8B, ARNT2, ATMIN, ATRN, BBS2, BLTP1, BMPR2, BTRC, C1orf198, C2CD3, CALM1, CCDC88A, CCDC92,
CDC50A, CEP350, CHST10, CLASP2, CLCN3, CLDND1, CLEC16A, CLIP3, CRKL, DCUN1D4, DDHD2, DDX17, DLG1, DNAJB14, DTNA, DYNC1H1, DYNC1I2, DYNC1LI2, DZIP3, EIF4ENIF1, EPB41L2, ERBIN, FADS1, FAM168B, FAM219A,
FAN1, FBXO21, FBXW11, FMNL2, FRYL, GAB2, GBA2, GLTP, GOLGA7, GOLM2, GORASP1, GPM6B, GPR107, GPRC5B, GZF1, HERC2, HIPK1, HIPK2, HMBOX1, IL17D, IL6ST, IPO5, IPO7, KDM3B, KIDINS220,
KIF1B, LANCL1, LRP4, LRRC8A, MACF1, MAP4K4, MAPK8IP3, MARF1, MFSD8, MTMR2, MTMR4, MTUS1, MYO10, MYO9A, NAA30, NACC1, NAPG, NGRN, NPTN, OAZ2, OCIAD1, PACS2, PDE4DIP, PDZD2, PEAK1,
PHAX, PHF10, PHLPP2, PITPNC1, PLEKHB1, POGZ, POMT2, PPIG, PREPL, PREX1, PSAT1, PTK2, PTPRD, RAB22A, RABL2B, RALGAPA1, RAN, RAPH1, RASSF3, RDX, RMDN3, RNF13, RNF141, RTN4, SAP30L,
SCAMP5, SCD5, SELENOI, SESN3, SH2B1, SH3GLB1, SIK3, SIRT2, SLAIN1, SLC18B1, SNX27, SPAG9, SPIRE1, STX12, TAFA5, TANC2, TBC1D10B, TBCK, TJAP1, TMOD2, TNIK, TNKS, TNS2, TRIM37, TSNAX,
TSPYL4, TTL, TTYH2, UBE2H, UBE2K, UBL3, ULK2, USP46, VPS52, WBP2, WSB1, WSB2, YWHAG, ZEB2, ZFAND3, ZFP14, ZNF275, ZNF404, ZNF565, ZNF710, ZNF84
